Gene list: mmu-miR-466n-5p
Species: Mus musculus
Database: Enrichr library miRTarBase 2017
Set type: experimentally supported targets of a microRNA
Resource: http://mirtarbase.mbc.nctu.edu.tw/

Genes (106):
- Ackr4 (atypical chemokine receptor 4)
- Acot2 (acyl-CoA thioesterase 2)
- Agtrap (angiotensin II, type I receptor-associated protein)
- Akap7 (A kinase anchor protein 7)
- Ap1ar (adaptor-related protein complex 1 associated regulatory protein)
- Arhgef9 (CDC42 guanine nucleotide exchange factor 9)
- Asap3 (ArfGAP with SH3 domain, ankyrin repeat and PH domain 3)
- Asxl2 (ASXL transcriptional regulator 2)
- Atxn1 (ataxin 1)
- B4galt6 (UDP-Gal:betaGlcNAc beta 1,4-galactosyltransferase, polypeptide 6)
- Barhl2 (BarH like homeobox 2)
- Bend4 (BEN domain containing 4)
- Bltp3b (bridge-like lipid transfer protein family member 3B)
- Bnc2 (basonuclin zinc finger protein 2)
- Btrc (beta-transducin repeat containing protein)
- C12ORF65
- Ca10 (carbonic anhydrase 10)
- Cacna2d2 (calcium channel, voltage-dependent, alpha 2/delta subunit 2)
- Cap2 (cyclase associated actin cytoskeleton regulatory protein 2)
- Cd200r1 (CD200 receptor 1)
- Cd28 (CD28 antigen)
- Cdk13 (cyclin dependent kinase 13)
- Ceacam1 (CEA cell adhesion molecule 1)
- Chrna1 (cholinergic receptor nicotinic alpha 1 subunit)
- Chrnd (cholinergic receptor, nicotinic, delta polypeptide)
- Clec7a (C-type lectin domain family 7, member a)
- Creg2 (cellular repressor of E1A-stimulated genes 2)
- Csf2ra (colony stimulating factor 2 receptor, alpha, low-affinity (granulocyte-macrophage))
- Dmd (dystrophin, muscular dystrophy)
- Dzip3 (DAZ interacting protein 3, zinc finger)
- Ehhadh (enoyl-Coenzyme A, hydratase/3-hydroxyacyl Coenzyme A dehydrogenase)
- Elovl6 (ELOVL fatty acid elongase 6)
- Epas1 (endothelial PAS domain protein 1)
- Etv3 (ets variant 3)
- Fermt1 (fermitin family member 1)
- Fndc3a (fibronectin type III domain containing 3A)
- Foxk1 (forkhead box K1)
- Frk (fyn-related kinase)
- Gcnt4 (glucosaminyl (N-acetyl) transferase 4, core 2 (beta-1,6-N-acetylglucosaminyltransferase))
- Gfra2 (glial cell line derived neurotrophic factor family receptor alpha 2)
- Gpr146 (G protein-coupled receptor 146)
- Gpr68 (G protein-coupled receptor 68)
- Gria3 (glutamate receptor, ionotropic, AMPA3 (alpha 3))
- Havcr2 (hepatitis A virus cellular receptor 2)
- Htt (huntingtin)
- Igf2 (insulin-like growth factor 2)
- Itga9 (integrin alpha 9)
- Kcnj16 (potassium inwardly-rectifying channel, subfamily J, member 16)
- Lcp2 (lymphocyte cytosolic protein 2)
- Ltf (lactotransferrin)
- Magee2 (MAGE family member E2)
- Man2a2 (mannosidase 2, alpha 2)
- Map3k7 (mitogen-activated protein kinase kinase kinase 7)
- Mapkbp1 (mitogen-activated protein kinase binding protein 1)
- Mbnl3 (muscleblind like splicing factor 3)
- Mdm2 (MDM2 proto-oncogene)
- Mlec (malectin)
- Nab1 (Ngfi-A binding protein 1)
- Ncam1 (neural cell adhesion molecule 1)
- Neurod2 (neurogenic differentiation 2)
- Nkx2-9 (NK2 homeobox 9)
- Npr3 (natriuretic peptide receptor 3)
- Nsun3 (NOL1/NOP2/Sun domain family member 3)
- Oxsm (3-oxoacyl-ACP synthase, mitochondrial)
- Oxtr (oxytocin receptor)
- Pacsin2 (protein kinase C and casein kinase substrate in neurons 2)
- Pakap (paralemmin A kinase anchor protein)
- Pgm5 (phosphoglucomutase 5)
- Ptpre (protein tyrosine phosphatase receptor type E)
- Rasal2 (RAS protein activator like 2)
- Rhobtb1 (Rho-related BTB domain containing 1)
- Sim1 (single-minded family bHLH transcription factor 1)
- Slc1a2 (solute carrier family 1 (glial high affinity glutamate transporter), member 2)
- Slc24a2 (solute carrier family 24 (sodium/potassium/calcium exchanger), member 2)
- Slc25a12 (solute carrier family 25 (mitochondrial carrier, Aralar), member 12)
- Slc25a21 (solute carrier family 25 (mitochondrial oxodicarboxylate carrier), member 21)
- Slc31a2 (solute carrier family 31, member 2)
- Slc6a17 (solute carrier family 6 (neurotransmitter transporter), member 17)
- Smo (smoothened, frizzled class receptor)
- Snx12 (sorting nexin 12)
- Ssr1 (signal sequence receptor, alpha)
- St18 (suppression of tumorigenicity 18)
- Stxbp5l (syntaxin binding protein 5-like)
- Tacr2 (tachykinin receptor 2)
- Tet2 (tet methylcytosine dioxygenase 2)
- Tiprl (TIP41, TOR signalling pathway regulator-like (S. cerevisiae))
- Tmem151b (transmembrane protein 151B)
- Tmem47 (transmembrane protein 47)
- Tnfrsf13c (tumor necrosis factor receptor superfamily, member 13c)
- Tns4 (tensin 4)
- Trim65 (tripartite motif-containing 65)
- Trp53i11 (transformation related protein 53 inducible protein 11)
- Trpc7 (transient receptor potential cation channel, subfamily C, member 7)
- Ubtf (upstream binding transcription factor, RNA polymerase I)
- Unc13b (unc-13 homolog B)
- Uncx (UNC homeobox)
- Vcf1 (VCP nuclear cofactor family member 1)
- Wrn (Werner syndrome RecQ like helicase)
- Xk (X-linked Kx blood group antigen, Kell and VPS13A binding protein)
- Zfp488 (zinc finger protein 488)
- Zfp92 (zinc finger protein 92)
- ZNF248
- ZNF449
- ZNF613
- ZNF778
- Zscan29 (zinc finger SCAN domains 29)
